Organism: Homo sapiens
Source: Probes & Drugs

Targets (20):
- ALDH1A1 (aldehyde dehydrogenase 1 family member A1): biochemical pActivity 4.45
- CHRM1 (cholinergic receptor muscarinic 1): biochemical pActivity 4.75
- CYBB (cytochrome b-245 beta chain): cellular pActivity 7.0
- CYP1A2 (cytochrome P450 family 1 subfamily A member 2): biochemical pActivity 7.3
- CYP2C19 (cytochrome P450 family 2 subfamily C member 19): biochemical pActivity 6.75
- CYP2C9 (cytochrome P450 family 2 subfamily C member 9): biochemical pActivity 6.5
- CYP2D6 (cytochrome P450 family 2 subfamily D member 6 (gene/pseudogene)): biochemical pActivity 5.75
- CYP3A4 (cytochrome P450 family 3 subfamily A member 4): biochemical pActivity 5.5
- GPR3 (G protein-coupled receptor 3): agonist; biochemical pActivity 6.0; cellular pActivity 5.64
- LEF: biochemical pActivity 4.8
- MAPK1 (mitogen-activated protein kinase 1): biochemical pActivity 4.7
- MTOR (mechanistic target of rapamycin kinase): cellular pActivity 6.36
- NOX1 (NADPH oxidase 1): cellular pActivity 6.62
- NOX4 (NADPH oxidase 4): cellular pActivity 7.05
- NOX5 (NADPH oxidase 5): cellular pActivity 7.7
- RORC (RAR related orphan receptor C): biochemical pActivity 6.0
- STAT6 (signal transducer and activator of transcription 6): biochemical pActivity 4.8
- THPO (thrombopoietin): biochemical pActivity 7.4
- TP53 (tumor protein p53): biochemical pActivity 4.8
- TSHR (thyroid stimulating hormone receptor): biochemical pActivity 6.2

Compound: DIPHENYLENEIODONIUM
